Organism: Canis lupus familiaris
Source: Gene Ontology annotations
Aspect: molecular function
Evidence codes: IBA biological aspect of ancestor; IEA electronic annotation; ISS sequence or structural similarity

Genes annotated directly (1):
- TRPV1 (transient receptor potential cation channel subfamily V member 1): enables, ISS

Genes annotated directly: enables, IEA (80):
HS1BP3 A0A8I3M9M7 MCF2L SNX31 SNX6 SNX15 SGK3 PIK3C2G GGA1 PITPNM2 RAG2 FES PIK3C2B SNX1 SNX3 SNX29 SNX33 STAM2 NUMA1 ARHGAP32 SNX21 SNX5 MYO1E MREG SNX2
SNX24 ZCCHC2 SNX32 SNX27 INTU STAM TLN1 PXK PIK3C2A SNX20 PHF12 HGS SNX7 SNX22 PLD2 NCF4 MITD1 PITPNM3 AIDA SLC9A3 SNX12 ZCCHC14 TOM1L2 GGA2 GRB7
HIP1R SNX17 PASK PLD1 HIP1 TOM1L1 NOXO1 SNX8 PXDC1 SNX10 SNX4 SGK1 APPL1 SH3PXD2B TOM1 PARD3 SNX19 GGA3 ING2 CCDC88A NCF1 APPL2 ARHGAP33 FCHO2 SH3PXD2A
SNX11 RPS6KC1 A0A8I3S2R9 EXOC8 SNX30

Genes annotated directly: enables, IEA; IBA (6):
SNX13 SNX14 SNX16 SNX18 SNX25 SNX9

Genes annotated directly: enables, IBA; IEA (12):
C2CD2L ESYT1 ESYT2 ESYT3 ITPR2 PARD3B PITPNA PITPNB PITPNC1 PLEKHF1 PLEKHF2 SH3YL1

GO term: phosphatidylinositol binding
Binding to an inositol-containing glycerophospholipid, i.e. phosphatidylinositol (PtdIns) and its phosphorylated derivatives.
Identifier: GO:0035091
Synonyms: phosphoinositide binding
Parent terms: is a anion binding
